Organism: Homo sapiens
Source: MSigDB 2026.2.Hs, GO biological process

Members (94):
- ABL1 (ABL proto-oncogene 1, non-receptor tyrosine kinase)
- AKAP9 (A-kinase anchoring protein 9)
- ANKRD53 (ankyrin repeat domain 53)
- APC (APC regulator of Wnt signaling pathway)
- APC2 (APC regulator of Wnt signaling pathway 2)
- ARHGEF2 (Rho/Rac guanine nucleotide exchange factor 2)
- ARHGEF7 (Rho guanine nucleotide exchange factor 7)
- ARL2 (ARF like GTPase 2)
- ATXN7 (ataxin 7)
- AURKB (aurora kinase B)
- BMERB1 (bMERB domain containing 1)
- CAMSAP1 (calmodulin regulated spectrin associated protein 1)
- CAMSAP2 (calmodulin regulated spectrin associated protein family member 2)
- CAMSAP3 (calmodulin regulated spectrin associated protein family member 3)
- CAV3 (caveolin 3)
- CDH5 (cadherin 5)
- CDK5R1 (cyclin dependent kinase 5 regulatory subunit 1)
- CDK5RAP2 (CDK5 regulatory subunit associated protein 2)
- CDKL5 (cyclin dependent kinase like 5)
- CIB1 (calcium and integrin binding 1)
- CKAP2 (cytoskeleton associated protein 2)
- CKAP5 (cytoskeleton associated protein 5)
- CLASP1 (cytoplasmic linker associated protein 1)
- CLASP2 (cytoplasmic linker associated protein 2)
- CLIP1 (CAP-Gly domain containing linker protein 1)
- CLIP3 (CAP-Gly domain containing linker protein 3)
- DCTN1 (dynactin subunit 1)
- DRG1 (developmentally regulated GTP binding protein 1)
- DYRK1A (dual specificity tyrosine phosphorylation regulated kinase 1A)
- EML2 (EMAP like 2)
- FES (FES proto-oncogene, tyrosine kinase)
- FGF13 (fibroblast growth factor 13)
- FKBP4 (FKBP prolyl isomerase 4)
- GAS2L1 (growth arrest specific 2 like 1)
- GAS2L2 (growth arrest specific 2 like 2)
- GBA2 (glucosylceramidase beta 2)
- GIT1 (GIT ArfGAP 1)
- HAUS1 (HAUS augmin like complex subunit 1)
- HAUS2 (HAUS augmin like complex subunit 2)
- HAUS3 (HAUS augmin like complex subunit 3)
- HAUS4 (HAUS augmin like complex subunit 4)
- HAUS5 (HAUS augmin like complex subunit 5)
- HAUS6 (HAUS augmin like complex subunit 6)
- HAUS7 (HAUS augmin like complex subunit 7)
- HAUS8 (HAUS augmin like complex subunit 8)
- HDAC6 (histone deacetylase 6)
- HDGFL3 (HDGF like 3)
- HSPA1A (heat shock protein family A (Hsp70) member 1A)
- HSPA1B (heat shock protein family A (Hsp70) member 1B)
- INPP5J (inositol polyphosphate-5-phosphatase J)
- KATNB1 (katanin regulatory subunit B1)
- KIF21A (kinesin family member 21A)
- MAP1A (microtubule associated protein 1A)
- MAP1B (microtubule associated protein 1B)
- MAP1S (microtubule associated protein 1S)
- MAP2 (microtubule associated protein 2)
- MAPRE1 (microtubule associated protein RP/EB family member 1)
- MAPRE2 (microtubule associated protein RP/EB family member 2)
- MAPRE3 (microtubule associated protein RP/EB family member 3)
- MAPT (microtubule associated protein tau)
- MECP2 (methyl-CpG binding protein 2)
- MID1IP1 (MID1 interacting protein 1)
- NAV3 (neuron navigator 3)
- NME7 (NME/NM23 family member 7)
- NUMA1 (nuclear mitotic apparatus protein 1)
- OCLN (occludin)
- PAK1 (p21 (RAC1) activated kinase 1)
- PDE4DIP (phosphodiesterase 4D interacting protein)
- PPP2CA (protein phosphatase 2 catalytic subunit alpha)
- PPP2CB (protein phosphatase 2 catalytic subunit beta)
- PRUNE1 (prune exopolyphosphatase 1)
- PSRC1 (proline and serine rich coiled-coil 1)
- RPS3 (ribosomal protein S3)
- SKA1 (spindle and kinetochore associated complex subunit 1)
- SKA2 (spindle and kinetochore associated complex subunit 2)
- SKA3 (spindle and kinetochore associated complex subunit 3)
- SLAIN1 (SLAIN family member 1)
- SLAIN2 (SLAIN family member 2)
- SNCA (synuclein alpha)
- SPAST (spastin)
- SPEF1 (sperm flagellar and cilia associated 1)
- STMN1 (stathmin 1)
- STMN2 (stathmin 2)
- STMN3 (stathmin 3)
- STMN4 (stathmin 4)
- STMND1 (stathmin domain containing 1)
- TAOK1 (TAO kinase 1)
- TBCD (tubulin folding cofactor D)
- TOGARAM1 (TOG array regulator of axonemal microtubules 1)
- TPX2 (TPX2 microtubule nucleation factor)
- TRIM54 (tripartite motif containing 54)
- TRPV4 (transient receptor potential cation channel subfamily V member 4)
- TTBK2 (tau tubulin kinase 2)
- TUBB4A (tubulin beta 4A class IVa)

Set: GOBP_REGULATION_OF_MICROTUBULE_POLYMERIZATION_OR_DEPOLYMERIZATION
regulation of microtubule polymerization or depolymerization
Exact source: GO:0031110
